Organism: Homo sapiens
Source: Rat Genome Database disease ontology annotations
Evidence codes: IAGP association of genotype and phenotype

Genes annotated directly (1):
- NLRP1 (NLR family pyrin domain containing 1): IAGP from OMIM; IAGP from ClinVar PMID:17576681; IAGP from ClinVar PMID:25741868

Disease: Autoinflammation with Arthritis and Dyskeratosis
A disease characterized by recurrent fever, widespread skin dyskeratosis, arthritis, elevated biologic markers of inflammation, and mild autoimmunity with a high transitional B-cell level. (OMIM)
Identifier: DOID:9007910
Synonyms: AIADK
Parent terms: is a arthritis; is a Skin Abnormalities; is a Inflammation; is a Hereditary Autoinflammatory Diseases; is a Genetic Skin Diseases
